# peroxisome biogenesis disorder 11A

Organism: Danio rerio
Source: Alliance of Genome Resources disease annotations
Evidence codes: IEA electronic annotation

A Zellweger syndrome that has material basis in homozygous mutation in the PEX13 gene on chromosome 2p15.

Associated genes (1):
- pex13 (peroxisomal biogenesis factor 13): implicated via orthology, IEA based on PEX13 (Hsa), Pex13 (Dme)

Identifier: DOID:0080485
Synonyms: PBD11A; peroxisome biogenesis disorder 11A (Zellweger)
Parent terms: is a peroxisomal biogenesis disorder; is a Zellweger syndrome
